Transcription factor: ZNF799 (zinc finger protein 799)
Species: Homo sapiens
Database: ChEA3 tissue library, endocrine glands
Content: genes co-expressed with the factor in samples of this tissue

Co-expressed genes (300):
LIN52, XRCC2, HELLS, ATAD5, MKRN3, ZNF121, BAG4, STRIP2, USP49, EZH2, ACER3, ZNF563, PAGE5, FBXO33, CFAP157, EIF5A2, C8orf34, AC002429.5, CYCS, PHTF2, CXADR, MAGEA10, CPEB3, RNF138, MCM7,
PCDH9, SOCS4, ZNF625-ZNF20, CSAG1, ZNF844, RBL1, HACD2, AMD1, DGKE, MAGEA12, HASPIN, ZNF887P, GPNMB, DNTTIP2, GRAMD4P3, CTD-2561J22.2, BAZ1B, DTL, HDGFL1, NBPF25P, ZNF789, ZNF367, SHOX2, ZNF681, NCR3LG1,
NHSL1, AC004980.10, ZSCAN22, POLD3, GNG11, MAGEC2, MAP7D2, EXOSC9, PNP, KRT18P54, NUP58, TMEM38A, AC073091.2, PEX13, ZNF680P1, GNL2, WIPF2, RCOR1, ZBTB11, ZNF16, RALGAPA1P1, C1QTNF2, BRI3, RP11-959I15.1, CD47,
IFRD1, MAGEA2B, CACTIN, RAB8B, VCX3A, RP11-1070B7.2, THAP12P3, FAM111B, PAGE2, BTN2A3P, RP11-330M2.4, FRAT2, KCNJ2, RP4-814D15.1, YWHAG, VCX3B, NPAT, GPR3, CFHR3, ZNF107, ATAD2, CNKSR2, SINHCAFP3, ATP6V1D, MCM10,
SLC25A53, TAF9, SENP5, PGBD1, PPM1AP1, TMTC3, MKLN1, MAGEA2, GDPGP1, RP11-272L13.4, E2F1, OR2W6P, MTND4P32, FANCB, RBM24, SEPTIN7P6, RP11-30H9.1, ZNF317, SAR1A, BARD1, TWSG1, IL1RAPL1, CSAG4, CRKL, NBPF20,
ZNF394, TYW1B, TPH1, SUCLA2P2, CHD1, ISG20L2, DPPA4, HAUS2, ZNF788P, ZC3HAV1, TLCD4, ZNF530, CDC25A, ODC1, PTGS2, GYG2P1, DYRK3, HRK, UTP11, NFKBIB, RNF168, TET1P1, RNGTT, OR2L1P, TRABD2A,
RRAGD, ADGRD2, MAGEA1, ZNF44, ZNF695, ZNF430, LAMP2, HES4, GCNT1P2, SKA2, PVR, CEND1, RP11-753G20.2, CTD-2114J12.1, MEX3D, ZNF35, RP3-407E4.4, KPNA4, MTND5P26, ZNF878, TFRC, ONECUT2, FAHD1, FRG2C, MYH13,
WDR49, INSYN2A, XRCC3, ZNF101, RHEB, SLBP, ULBP3, CRLF3, RP11-39C10.1, MYL10, CD70, ZNF433, GLA, C4orf46, MMS22L, SLC52A1, MAGEA3, HYCC2, RP11-44M6.3, VDAC1P12, CDC6, CENPQ, HMGB1P14, CTC-429C10.7, FERMT2,
ZNF441, HIF1A, ELOVL7, C2orf66, HEPACAM2, MAFF, DUTP2, UPP1, MED26, RASAL2, C9orf153, GNG12, CATSPER2, CEP152, OR2W2P, RAD54L2, CDC42, PDE12, TAF12, CDK2, GUCY2F, ISL2, LARS2, FBXL18, VGF,
PSMD8, NAMPTP1, B3GAT2, RRN3, FAM9B, B3GNT2, PLEKHF2, ZNF473, SNRNP40, ZNF627, MOB1A, HOXA11, RP3-406C18.2, RBBP5, KRTAP19-1, STIL, WNT16, REC8, SPINK9, COX6A1P2, BTBD9, OR2B6, MTPN, EIF4A2P2, ZNF257,
VCPKMT, IQCB2P, OR2B2, USP36, SLC6A8, NECAB1, MIMS1, CTDSPL2, CTD-2540L5.9, RP11-235P11.1, SNW1, AGPAT5, UFM1, FAM193A, NDUFB8P1, FANCA, VMA21, SLC19A2, BUB3P1, ZBTB8A, RPL21P121, LRP12, HBP1, ARID5B, RP11-225N10.3,
RHOQP1, SGPP1, ADM, CNTRL, TEFM, MAGEA5P, NUFIP2, KHDC3L, MPV17L2, KCNMB1, ZNF443, TUBGCP4, OTOGL, ZNF527, RP11-543P15.1, KLHL15, CTB-152G17.5, GARRE1, GAPVD1, ZNF442, ZNF841, HNRNPCP7, RP11-272L13.2, PAXBP1, EFNA5
